CDC5L (cell division cycle 5 like)
Homo sapiens, ChEA3 tissue library, ovary

Content: genes co-expressed with the factor in samples of this tissue

Co-expressed genes (300):
CTC1, MAPK9, FCGR2A, CSKMT, WDR74, SCAND3, HES7, TAF1D, CLDN5, RAB11B, PKD1P1, ZNF75A, HNRNPA1L3, ASPNAT, NOP56, FBN3, AC016739.2, AHDC1, PLXND1, C19orf48P, TTYH3, HCFC1, D2HGDH, MIB2, TSC2,
MED16, BRD4, NOTCH1, WFS1, VEGFB, MTRNR2L3, WDR24, NCOR2, NOTCH3, ADCY9, PKD1P6, ATP13A1, MEGF6, CST3, VWF, RBM14-RBM4, WDR90, ADGRA2, AC007192.4, GAK, PIGQ, MYO9B, SBF1, CYBC1, FOXK1,
DPP9, LRPAP1, H4C9, PLXNB2, FGFRL1, PLXNB1, FBXL14, SNHG33, STAB1, RFX1, CTBP1, H4C2, OBSCN, FBLN2, PCNX3, KDM4B, LRP1, INTS1, RP5-877J2.1, DNAAF5, RASSF10, CTDSP1, SLC12A7, SETD1B, HDAC5,
VANGL2, LRP5, FAAP100, H2BP1, TMC5, RPTOR, ZNF638, EHMT1, RP11-475C16.1, LRP3, SETD1A, EFEMP2, PLXNA1, PRR12, KMT2B, ESCO1, MAU2, TBC1D16, HACL2, PRKD2, KIAA2013, UBAP2L, SCNN1D, ULK1, TMEM119,
CASKIN2, SKI, CRB2, CTXN1, H2AC18, CXXC1, PKN1, INF2, SRCAP, SGSH, TBCD, RXRA, BTBD2, NPHP4, NACC2, LZTR1, COL6A2, ATP13A2, PGAP3, NEURL4, S1PR3, CCAR1, TBC1D10C, TYMP, CICP14,
VPS51, KCNJ12, TNRC18, PEPD, ZNF324, RP11-1212A22.1, NGFR, RBM38, ARHGEF17, RAD9A, SLC26A1, HYAL2, CTD-2192J16.24, IFT140, CRAMP1, DTX1, PASK, MLLT6, PNPLA6, CSK, GAA, TMEM129, PSD4, FZR1, ISYNA1,
FCGRT, GMPPB, EHMT2, ATP2A3, PIGL, RNF44, ADAMTS10, RNPEPL1, CLIP3, PTPRS, DGKQ, MEX3A, RNH1, ATN1, XAB2, SDHAP2, TMEM175, TRAPPC5, ADAMTS2, HDAC4, DVL3, FOXO3B, GATD3, SLC45A4, UPF1,
PACS2, KANSL1, LIMS2, TRIM46, SLC38A10, SOX12, KLHL26, MXRA8, PDGFRB, CHTF18, OGFOD3, MAN2B2, TNFRSF14, NPEPL1, PTPN23, UNKL, CCDC71, ELOA3P, VASN, JMJD4, SPON2, FMNL3, ADRA2A, IRF2BPL, GIGYF1,
LLGL1, DENND4B, GTPBP6, STAT5A, GUK1, SCAP, MXD4, HBA1, FAM171A2, C1QC, CROCC, ZBTB12, ADAMTSL2, TSPAN32, H3C12, DMWD, MGRN1, ABTB1, ZNF618, MAP1S, PARP10, NAA60, ZBTB46, HERC2, ZNF316,
CPNE5, NISCH, CRTC1, SEMA4C, AGRN, ADCY7, RGS12, CLCN7, IDUA, WIZ, GRK2, DNAJC5, CELSR1, ABHD8, MED24, TRAPPC12, CLDN3, TNK2, TAS1R3, LTBP3, ZAP70, HINT3, RAI1, PREX1, RAB40C,
COL6A1, FAM20C, FURIN, ARVCF, TBC1D22A, ZMIZ1, ARID1A, MGAT3, DBP, ZDHHC8, CHFR, PKD1, E4F1, CSPG4P10, ZNF362, GLIS2, SNX8, AP2A2, SH3TC1, MAST3, CSNK1G2P1, IGHV1-46, FKBP8, ANAPC5, ABCA2,
AMDHD2, TLE5, WDR6, MGAT4B, GPR153, CORO1B, PTPRCAP, KLF13, MEF2D, VWA1, MAPK8IP3, LRRTM1, LTBP4, TNFRSF25, B4GALNT4, KLHL21, FZD2, H6PD, RBMX, RPL32, MICALL2, TCF3, CAPN10, LFNG, HDAC10
